B cell, Peripheral blood, Leukemia
Homo sapiens, CellMarker 2.0

Cell Ontology: CL:0000236
Papers: Single-cell multiomic analysis identifies regulatory programs in mixed-phenotype acute leukemia. Nature biotechnology 2019 (PMID 31792411)
Tissue: Peripheral blood
Condition: Leukemia

Marker genes (1):
- CD19 (CD19 molecule): experiment (PMID 31792411)
